Regulator: Cenpk (centromere protein K)
Species: Mus musculus
Database: RegNetwork

Targets (89):
Ahctf1 Anln Aspm Aurkb B9d2 Birc5 Bub1b Bub3 Ccna2 Ccnb1 Cdc20 Cdca5 Cenpa Cenpc1 Cenpe Cenph Cenpi Cenpl Cenpm Cenpn Cenpo Cenpp Cenps Cenpt Cenpu
Cep55 Chek1 Cip2a Ckap2l Clasp1 Clasp2 Clip1 Dlgap5 Itgb3bp Kif11 Kif18a Kif23 Kif2a Kif2b Kif2c Knl1 Kntc1 Mad1l1 Mapre1 Mis12 Mis18bp1 Ncapg Ncapg2 Ndc80 Nde1
Ndel1 Npm1 Nudc Nup107 Nup133 Nup160 Nup37 Nup43 Nup85 Nusap1 Pafah1b1 Pbk Pclaf Plk1 Plk4 Pmf1 Prim1 Ranbp2 Rangap1 Rbbp4 Rbbp7 Rcc2 Rsf1 Ruvbl1 Sec13
Seh1l Sgo1 Sgo2a Shcbp1 Ska1 Spc24 Spc25 Spdl1 Taok1 Tpx2 Trip13 Ttk Zw10 Zwilch
